Organism: Nakaseomyces glabratus CBS 138
Source: Gene Ontology annotations
Aspect: molecular function
Further genes annotated only to more specific terms: 553
Evidence codes: IEA electronic annotation

Genes annotated directly: enables, IEA (181):
ALA1, CAGL0A02112g, CAGL0A03117g, CAGL0A03432g, CAGL0A03652g, CAGL0A04213g, CAGL0B00352g, CAGL0B00924g, CAGL0B02123g, CAGL0B02365g, CAGL0B04169g, CAGL0B04807g, CAGL0C01419g, CAGL0C01529g, CAGL0C02563g, CAGL0C03355g, CAGL0D01166g, CAGL0D02354g, CAGL0D03124g, CAGL0D05236g, CAGL0D06160g, CAGL0D06182g, CAGL0D06556g, CAGL0E01925g, CAGL0E01947g,
CAGL0E02585g, CAGL0E03179g, CAGL0E03245g, CAGL0E03960g, CAGL0E04576g, CAGL0F00561g, CAGL0F01023g, CAGL0F01727g, CAGL0F02673g, CAGL0F04257g, CAGL0F04983g, CAGL0F05577g, CAGL0F06435g, CAGL0F06523g, CAGL0F07139g, CAGL0F08217g, CAGL0G00264g, CAGL0G00374g, CAGL0G00506g, CAGL0G00748g, CAGL0G02299g, CAGL0G04037g, CAGL0G05401g, CAGL0G05511g, CAGL0G05742g,
CAGL0G06666g, CAGL0G07175g, CAGL0G07227g, CAGL0G07975g, CAGL0H00759g, CAGL0H01243g, CAGL0H01463g, CAGL0H02123g, CAGL0H02211g, CAGL0H03025g, CAGL0H03267g, CAGL0H03509g, CAGL0H03861g, CAGL0H04675g, CAGL0H04763g, CAGL0H05907g, CAGL0H07601g, CAGL0H07975g, CAGL0H08415g, CAGL0H08778g, CAGL0H09086g, CAGL0H09526g, CAGL0I00528g, CAGL0I02354g, CAGL0I03344g,
CAGL0I03476g, CAGL0I05082g, CAGL0I05456g, CAGL0I05676g, CAGL0I07931g, CAGL0I08943g, CAGL0I09350g, CAGL0I09900g, CAGL0J01045g, CAGL0J01914g, CAGL0J02200g, CAGL0J03102g, CAGL0J03388g, CAGL0J03740g, CAGL0J04246g, CAGL0J04532g, CAGL0J04708g, CAGL0J04928g, CAGL0J05478g, CAGL0J06908g, CAGL0J07326g, CAGL0J07810g, CAGL0J07898g, CAGL0J08030g, CAGL0J09130g,
CAGL0J09460g, CAGL0J09592g, CAGL0J09988g, CAGL0J10208g, CAGL0J10230g, CAGL0J10582g, CAGL0J10912g, CAGL0J11154g, CAGL0K00253g, CAGL0K01309g, CAGL0K01441g, CAGL0K01551g, CAGL0K01947g, CAGL0K02387g, CAGL0K03795g, CAGL0K03993g, CAGL0K05533g, CAGL0K05819g, CAGL0K06655g, CAGL0K07029g, CAGL0K07117g, CAGL0K09460g, CAGL0K09812g, CAGL0K11198g, CAGL0K12804g,
CAGL0L00407g, CAGL0L01507g, CAGL0L02915g, CAGL0L03047g, CAGL0L03806g, CAGL0L03846g, CAGL0L05038g, CAGL0L05346g, CAGL0L05874g, CAGL0L06226g, CAGL0L07062g, CAGL0L07260g, CAGL0L07348g, CAGL0L08030g, CAGL0L08844g, CAGL0L08976g, CAGL0L09449g, CAGL0L10021g, CAGL0L10120g, CAGL0L11792g, CAGL0L11924g, CAGL0L11946g, CAGL0L12672g, CAGL0M02035g, CAGL0M03223g,
CAGL0M03795g, CAGL0M03993g, CAGL0M04829g, CAGL0M05753g, CAGL0M06039g, CAGL0M06567g, CAGL0M06919g, CAGL0M09108g, CAGL0M09691g, CAGL0M11594g, CAGL0M11638g, CAGL0M12573g, CAGL0M13519g, CAGL0M13761g, DBP3, KRS1, MTQ2, NOP8, NUC1, PDC2, POP2, PRT1, PUB1, REH1, RFA1,
RIM4, SUB2, SUI2, SUV3, TIF1, TIF3

GO term: nucleic acid binding
Binding to a nucleic acid.
Identifier: GO:0003676
Parent terms: is a binding
Child terms with annotated genes: transcription regulatory region nucleic acid binding (16); DNA binding (221); RNA binding (402); annealing activity (5)
